Organism: Saccharomyces cerevisiae S288C
Source: Gene Ontology annotations
Aspect: molecular function
Evidence codes: IBA biological aspect of ancestor; IDA direct assay; IEA electronic annotation

Genes annotated directly (2):
- DSD1: enables, IDA PMID:17869212; IDA PMID:17937657; IEA; IBA
- SRY1: enables, IBA

GO term: D-serine ammonia-lyase activity
Catalysis of the reaction: D-serine = pyruvate + NH4+.
Identifier: GO:0008721
Parent terms: is a ammonia-lyase activity
